Disease: intellectual developmental disorder with gastrointestinal difficulties and high pain threshold
Species: Homo sapiens
Database: GenCC gene-disease validity submissions
Identifier: MONDO:0044318

Genes (1):
- PPM1D (protein phosphatase, Mg2+/Mn2+ dependent 1D): moderate (autosomal dominant, Ambry Genetics); strong (autosomal dominant, Labcorp Genetics (formerly Invitae)) PMID:28343630 PMID:37183572; definitive (autosomal dominant, G2P) PMID:28135719 PMID:28343630; strong (autosomal dominant, PanelApp Australia) PMID:28343630 PMID:29758292; 1 more
